# protein serine/threonine phosphatase complex

Organism: Canis lupus familiaris
Source: Gene Ontology annotations
Aspect: cellular component
Evidence codes: IBA biological aspect of ancestor; IEA electronic annotation

A complex, normally consisting of a catalytic and a regulatory subunit, which catalyzes the removal of a phosphate group from a serine or threonine residue of a protein.

Genes annotated directly (2):
- PPP2CA (protein phosphatase 2 catalytic subunit alpha): part of, IEA
- PPP4R4 (protein phosphatase 4 regulatory subunit 4): part of, IBA; IEA

Further genes annotated to more specific terms (47):
- A0A8I3MLK6
- A0A8I3P812
- A0A8I3QRP8
- CNEP1R1 (CTD nuclear envelope phosphatase 1 regulatory subunit 1)
- CTDNEP1 (CTD nuclear envelope phosphatase 1)
- HRAS (HRas proto-oncogene, GTPase)
- KRAS (KRAS proto-oncogene, GTPase)
- LOC100684762 (proline-rich protein 3-like)
- LOC488909 (proline-rich protein 3-like)
- LOC491791 (serine/threonine-protein phosphatase 4 regulatory subunit 3B-like)
- MRAS (muscle RAS oncogene homolog)
- NCK1 (NCK adaptor protein 1)
- PPP1CA (protein phosphatase 1 catalytic subunit alpha)
- PPP1CB (protein phosphatase 1 catalytic subunit beta)
- PPP1CC (protein phosphatase 1 catalytic subunit gamma)
- PPP1R10 (protein phosphatase 1 regulatory subunit 10)
- PPP1R15A (protein phosphatase 1 regulatory subunit 15A)
- PPP1R15B (protein phosphatase 1 regulatory subunit 15B)
- PPP1R3A (protein phosphatase 1 regulatory subunit 3A)
- PPP1R3B (protein phosphatase 1 regulatory subunit 3B)
- PPP1R3C (protein phosphatase 1 regulatory subunit 3C)
- PPP1R3D (protein phosphatase 1 regulatory subunit 3D)
- PPP1R3E (protein phosphatase 1 regulatory subunit 3E)
- PPP1R3F (protein phosphatase 1 regulatory subunit 3F)
- PPP2CB (protein phosphatase 2 catalytic subunit beta)
- PPP2R1A (protein phosphatase 2 scaffold subunit Aalpha)
- PPP2R1B (protein phosphatase 2 scaffold subunit Abeta)
- PPP2R2A (protein phosphatase 2 regulatory subunit Balpha)
- PPP2R2B (protein phosphatase 2 regulatory subunit Bbeta)
- PPP2R2C (protein phosphatase 2 regulatory subunit Bgamma)
- PPP2R2D (protein phosphatase 2 regulatory subunit Bdelta)
- PPP2R3A (protein phosphatase 2 regulatory subunit B''alpha)
- PPP2R3B (protein phosphatase 2 regulatory subunit B''beta)
- PPP2R5A (protein phosphatase 2 regulatory subunit B'alpha)
- PPP2R5B (protein phosphatase 2 regulatory subunit B'beta)
- PPP2R5C (protein phosphatase 2 regulatory subunit B'gamma)
- PPP2R5D (protein phosphatase 2 regulatory subunit B'delta)
- PPP2R5E (protein phosphatase 2 regulatory subunit B'epsilon)
- PPP3CA (protein phosphatase 3 catalytic subunit alpha)
- PPP4C (protein phosphatase 4 catalytic subunit)
- PPP4R1 (protein phosphatase 4 regulatory subunit 1)
- PPP4R2 (protein phosphatase 4 regulatory subunit 2)
- PPP4R3A (protein phosphatase 4 regulatory subunit 3A)
- PPP4R3B (protein phosphatase 4 regulatory subunit 3B)
- PTPA (protein phosphatase 2 phosphatase activator)
- SHOC2 (SHOC2 leucine rich repeat scaffold protein)
- WDR82 (WD repeat domain 82)

Identifier: GO:0008287
Parent terms: is a phosphatase complex
Child terms with annotated genes: protein phosphatase type 2A complex (16); protein phosphatase type 1 complex (23); calcineurin complex (1); protein phosphatase 4 complex (6); Nem1-Spo7 phosphatase complex (2)
